# Fetal Development-L2-Adrenal-Vascular Endothelial Cells

Organism: Homo sapiens
Source: Enrichr library Azimuth 2023
Set type: marker genes of a cell type
Resource: https://azimuth.hubmapconsortium.org/

Genes (9):
CYP17A1, DLK1, EMCN, F8, FLT1, IGF2, PLPP3, STAR, SULT2A1
